microRNA set: GO0019166 trans 2 enoyl coa reductase nadph activity
Species: Mus musculus
Database: miEAA, miRWalk GO mature

microRNAs (1):
mmu-miR-34b-5p
